# cortical actin cytoskeleton organization

Organism: Candidozyma auris
Source: Gene Ontology annotations
Aspect: biological process
Evidence codes: IEA electronic annotation

A process that is carried out at the cellular level which results in the assembly, arrangement of constituent parts, or disassembly of actin-based cytoskeletal structures in the cell cortex, i.e. just beneath the plasma membrane.

Genes annotated directly (2):
- B9J08_000803: acts upstream of or within, IEA
- B9J08_000822: acts upstream of or within, IEA

Further genes annotated to more specific terms (14):
- B9J08_001340
- B9J08_001432
- B9J08_000561
- B9J08_001311
- B9J08_004935
- B9J08_001868
- B9J08_002203
- B9J08_005213
- B9J08_004339
- B9J08_000354
- B9J08_002308
- B9J08_002608
- B9J08_004241
- B9J08_000587

Identifier: GO:0030866
Synonyms: actin cortex stabilization; cortical actin cytoskeleton organisation; cortical actin cytoskeleton stabilization
Parent terms: is a actin cytoskeleton organization; is a cortical cytoskeleton organization
Child terms with annotated genes: actin cortical patch assembly (2); actin cortical patch organization (7); actomyosin contractile ring organization (12)
